Set: Validated targets of C-MYC transcriptional activation
Species: Homo sapiens
Database: Harmonizome dataset PID Pathways
Link: http://public.ndexbio.org/#/network/61d3b115-6196-11e5-8ac5-06603eb7f303
Set type: pathway
Association: protein-pathway associations from curated pathways
Measurement: association by literature curation

Genes (77):
SHMT1, RUVBL2, MTDH, TAF4B, GAPDH, SUPT7L, RUVBL1, RCC1, NDUFAF2, ACTL6A, HUWE1, TAF10, DDX18, KAT5, KIR3DL1, MTA1, TAF9, CREBBP, NME1, TERT, MYC, GPAM, POLR3D, EIF4G1, TFRC,
SUPT3H, HSPD1, ODC1, CDK4, E2F3, TAF12, CDC25A, CDCA7, PEG10, CAD, MAX, PDCD10, LIN28B, SMAD3, BIRC5, EIF2S1, IREB2, KAT2A, SERPINI1, HSPA4, NBN, BAX, RPL11, PIM1, RIOX2,
EIF4A1, CCND2, CCNB1, BCAT1, NUCLEOLIN, FOSL1, PRDX3, EIF4E, ENO1, PMAIP1, ID2, EP300, TK1, SMAD4, UBTF, MMP9, MYCT1, TRRAP, NPM1, LDHA, HSP90AA1, HMGA1, PFKM, SNAI1, SLC2A1,
TP53, PTMA
